Azatadine H1-Antihistamine Action
Homo sapiens, SMPDB, Enrichment Map gene sets

Identifier: SMP0059865

Genes (8):
- GNAQ (G protein subunit alpha q)
- GNB1 (G protein subunit beta 1)
- GNG2 (G protein subunit gamma 2)
- HRH1 (histamine receptor H1)
- ITPR1 (inositol 1,4,5-trisphosphate receptor type 1)
- NFKB1 (nuclear factor kappa B subunit 1)
- PLCB1 (phospholipase C beta 1)
- PRKCB (protein kinase C beta)
